Organism: Danio rerio
Source: Alliance of Genome Resources disease annotations
Evidence codes: IEA electronic annotation

Associated genes (1):
- lrif1 (ligand dependent nuclear receptor interacting factor 1): implicated via orthology, IEA based on LRIF1 (Hsa)

Disease: facioscapulohumeral muscular dystrophy 3
A facioscapulohumeral muscular dystrophy characterized by adult onset of proximal muscle weakness affecting the face, neck, scapular muscles, and upper and lower limbs that has material basis in the combination of a homozygous mutation in the LRIF1 gene on chromosome 1p13 and presence of a haplotype on chromosome 4 that is permissive for DUX4 expression.
Identifier: DOID:0060917
Synonyms: facioscapulohumeral muscular dystrophy 3, digenic; facioscapulohumeral muscular dystrophy type 3; FSHD3
Parent terms: is a digenic disease; is a facioscapulohumeral muscular dystrophy
